GO term: nuclear pore organization
Species: Arabidopsis thaliana
Database: Gene Ontology annotations
Description: A process that is carried out at the cellular level which results in the assembly, arrangement of constituent parts, or disassembly of the nuclear pore.
Identifier: GO:0006999
Synonyms: nuclear pore organisation
Parent terms: is a nucleus organization; is a protein-containing complex organization
Child terms with annotated genes: nuclear pore complex assembly (1)
Aspect: biological process
Evidence codes: IBA biological aspect of ancestor

Genes annotated directly (3):
- AT1G24310 (nuclear pore complex protein): involved in, IBA
- AT3G16310 (mitotic phosphoprotein N' end (MPPN) family protein): involved in, IBA
- EMB3142 (nuclear pore complex protein (DUF3414)): involved in, IBA

Further genes annotated to more specific terms (1):
AT1G07970
